Organism: Homo sapiens
Source: Harmonizome dataset MiRTarBase microRNA Targets
Set type: microRNA
Association: target gene-microRNA associations from low-throughput or high-throughput microRNA targeting studies
Measurement: association by data aggregation

Genes (215):
ABHD17C ABTB2 ACIN1 ADH5 AFP AGO1 AKAP11 ANAPC7 ANKFY1 ANKRD40CL AP1G1 AP2B1 APC APLP2 APP ARL13B ASAP1 ATAD2 BAMBI BRMS1L BRWD1 BTG3 BTN3A3 C6orf120 C9orf40
CABP2 CASP7 CBFA2T2 CCDC47 CCND1 CCND2 CD34 CDC37L1 CDC42 CDK5R2 CDKN1A CENPM CES2 CLOCK CLTC CNOT6 CNOT6L CNOT7 COMMD6 CROT CTDSP2 CWF19L1 DAP3 DCTPP1 DCUN1D1
DDX17 DDX23 DGKD DNAJB6 DNAJC13 DPP9 E2F1 E2F3 EEF1A1 EFCAB14 EIF3F EIF5A2 ELK3 ELOVL6 EOMES ERO1A FAM171A2 FAM199X FAM222B FAM91A1 FBXO22 FBXW2 FNBP1 GNPDA2 GOLT1B
GON4L GPM6A HMGCL HMMR HNRNPL HSP90B3P HSPA1B HTT HUWE1 IFIT5 IFNAR2 IGDCC3 INSIG1 IPO7 IRF9 ITCH JAK1 JPT1 KANK2 KANSL1 KAT2B KAT7 KATNAL1 KIF23 KIF5C
KMT2D LARS1 LIMK1 LIN7B LRRC59 LTAP1 MAPK9 MAT2A MIER2 MMADHC MSH6 MTHFD1 MTMR1 MTR MXI1 MYL6 NEFH NID1 NNT NPLOC4 NUBP1 OPRK1 OR52K1 OSTM1 PANK3
PATE2 PDSS1 PFDN6 PIK3AP1 PKD2 PLEKHM1 PLS1 PON2 PPIA PPM1B PPP4C PPP4R3B PRMT3 PRRG1 PSMA3 PTEN PTP4A2 PURA RAD23B RB1 RBL1 RBL2 RBM12B RCCD1 RHOBTB2
RNPS1 RORA RPL18 RPL18A RPL21 RPL7 RPP30 RPS14 RREB1 RUNX1T1 SBSN SETD2 SHISA2 SHTN1 SLC10A7 SLC25A5 SLC52A3 SLC9A1 SMAD9 SMG7 SPAG1 SPATA46 SPEN SSX7 STK40
STX12 SUMF1 SYT4 TAF6L TBC1D9 TCEAL1 THADA THAP6 TLR2 TMEM245 TMPO TNNI1 TRIB2 TRIP12 TRPC4AP TRRAP TSC1 TTPAL TUBB4B TXNRD2 UGP2 UNC45A UQCRFS1 UQCRQ USP46
VEGFA WDR33 WEE1 YBX1 YES1 YTHDF2 ZBTB39 ZBTB7B ZC3H18 ZFYVE16 ZNF562 ZNF587 ZNF598 ZNF706 ZNF777

Gene set: hsa-miR-106b-5p
Link: http://mirtarbase.mbc.nctu.edu.tw/php/detail.php?mirtid=MIRT000372
